Organism: Homo sapiens
Source: Enrichr library GO Biological Process 2026
Set type: genes annotated to a Gene Ontology biological process
Resource: http://www.geneontology.org/

Genes (194):
ABCC2, ACOT8, ACVRL1, ADAM10, AGT, ANKRD1, ANXA7, AP2A1, APLN, APLNR, APOE, APP, ATOH8, ATP2B4, AURKA, BMP2, BMP4, BMPR1A, C1QTNF3, CCDC3, CCL3, CCR1, CD28, CD34, CD3E,
CDKN1A, CELF1, CHD4, CHMP1A, CILP, CITED2, CLDN19, CLDN3, CLDN5, CLTC, CNOT7, CNPY2, CPNE1, CREB3L1, CRKL, CXCL8, DACH1, DAXX, DDRGK1, DDX3X, DDX3Y, DGKQ, DICER1, DIP2A, DLL4,
DNMT1, EDN1, EIF2AK1, EMILIN1, ENG, ENPP1, ERP29, ESR1, FBXW7, FCN3, FGF19, FGF2, FLOT2, FOXP1, GATA2, GATA5, GPER1, GRB10, GSK3A, GSK3B, HAND2, HAVCR2, HDAC1, HEY2, HIF1A,
HINFP, HRAS, ID2, IFNA2, IFNG, IGF1, IL10, INPP5K, INS, ITGB8, JAK3, KDM4A, KDR, KLF4, LGALS9, LGMN, LRP1, LRP3, MAPT, MARK1, MECP2, MEF2C, MEST, MIF, MSR1,
MSX1, MYADM, MYCN, NFKB1, NIBAN2, NKX3-1, NOCT, NOS2, NOTCH1, NOTCH2, NR0B2, NRXN1, NTS, OCLN, OLFM1, OPRD1, OVOL2, PARK7, PARP10, PARP14, PARP15, PARP9, PASK, PC, PDCD10,
PDGFB, PF4, PGR, PICALM, PINK1, PLA2G3, POU4F1, PPARG, PPP2CB, PRKAA1, PRKAA2, PRKAR1A, PRKN, PSEN1, PTH, PTPN22, PTRH2, RACK1, RB1, RBL1, RBL2, RBMS3, REL, REST, ROBO1,
ROCK2, SELENOS, SETDB1, SETDB2, SFMBT2, SFRP1, SFRP2, SH3GL2, SIRT1, SLC24A3, SLC2A10, SLC7A5, SMAD3, SMAD5, SMCR8, SNX12, SOX11, SPI1, STAT3, STC2, STOX1, TAF1, TAF7, TARDBP, TCEAL1,
TGFB1, TGFB2, TIPARP, TLE5, TMEFF2, TNF, TRIM6, TTBK1, VEGFA, VEGFB, VHL, WNT4, YAP1, YY1, ZNF148, ZNF281, ZNF410, ZNF503, ZNF808

Gene set: Negative Regulation of Macromolecule Biosynthetic Process (GO:0010558)
